hepatitis C
Homo sapiens, Rat Genome Database disease ontology annotations

A viral hepatitis that results in inflammation located in liver, has material basis in hepatitis C virus (Hepacivirus hominis), which is transmitted by blood from an infected person enters the body of an uninfected person. The infection has symptom fever, has symptom fatigue, has symptom loss of appetite, has symptom nausea, has symptom vomiting, has symptom abdominal pain, has symptom clay-colored bowel movements, has symptom joint pain, and has symptom jaundice.

Identifier: DOID:1883
Synonyms: hepatitis C infection; hepatitis nonA nonB; NANBH; parenterally transmitted non A, non B hepatitis; parenterally-transmitted viral hepatitis, non-A, non-B; PT-NANBH
Parent terms: is a Human Viral Hepatitis; is a Flaviviridae Infections
Child terms with annotated genes: Chronic Hepatitis C (97)
Evidence codes: EXP inferred from experiment; IAGP association of genotype and phenotype; IDA direct assay; IEP expression pattern; ISO sequence orthology

Genes annotated directly (72):
- PPIA (peptidylprolyl isomerase A): ameliorates, ISO PMID:23903655
- AFP (alpha fetoprotein): treatment, IDA PMID:25914481
- HLA-DQB1 (major histocompatibility complex, class II, DQ beta 1): IAGP PMID:22155912 | disease progression, IAGP PMID:27340680; IAGP PMID:27599887 | susceptibility, IAGP PMID:21535077
- TLR7 (toll like receptor 7): EXP from CTD PMID:27385120
- HLA-G (major histocompatibility complex, class I, G): IAGP PMID:19775370
- KIR3DS1 (killer cell immunoglobulin like receptor, three Ig domains and short cytoplasmic tail 1): IAGP PMID:15942906 | susceptibility, IAGP PMID:31977279
- LDLR (low density lipoprotein receptor): disease progression, IAGP PMID:12209363
- IRF9 (interferon regulatory factor 9): IEP PMID:26216956
- IL4 (interleukin 4): IEP PMID:28368861 | susceptibility, IAGP PMID:28368861
- CXCL10 (C-X-C motif chemokine ligand 10): IEP PMID:18775023 | disease progression, IEP PMID:24668726 | treatment, IEP PMID:25512630
- IL1B (interleukin 1 beta): IEP PMID:21623661
- TLR8 (toll like receptor 8): EXP from CTD PMID:27385120
- RIGI (RNA sensor RIG-I): EXP from CTD PMID:20170495
- ITPA (inosine triphosphatase): disease progression, IAGP PMID:24519039
- IL10 (interleukin 10): IAGP PMID:28340949; IEP PMID:19302182
- TLR3 (toll like receptor 3): IAGP from ClinVar PMID:25741868; IEP PMID:21623661 | disease progression, IAGP PMID:29947302 | severity, IAGP PMID:27101936 | susceptibility, IAGP PMID:23240626
- IL2 (interleukin 2): IEP PMID:17553896
- IL13 (interleukin 13): IEP PMID:17553896 | disease progression, IEP PMID:17553896
- CD81 (CD81 molecule): EXP from CTD PMID:17517063
- NCR1 (natural cytotoxicity triggering receptor 1): disease progression, IEP PMID:17553896
- IFNL3 (interferon lambda 3): EXP from CTD; IAGP from OMIM | disease progression, IAGP PMID:25864220 | treatment, IAGP PMID:24522196
- CD209 (CD209 molecule): EXP from CTD PMID:27385120
- IFNA2 (interferon alpha 2): EXP from CTD PMID:11010742 | treatment, IEP PMID:24983321
- STAT2 (signal transducer and activator of transcription 2): IEP PMID:26216956
- TREM1 (triggering receptor expressed on myeloid cells 1): IEP PMID:27328755
- C1QC (complement C1q C chain): EXP from CTD PMID:35789393
- CCR5 (C-C motif chemokine receptor 5): EXP from CTD | susceptibility, IAGP from OMIM; IAGP PMID:27304910
- PDCD1 (programmed cell death 1): disease progression, IAGP PMID:25747035
- KIR2DS1 (killer cell immunoglobulin like receptor, two Ig domains and short cytoplasmic tail 1): IEP PMID:17553896
- MIR21 (microRNA 21): IEP PMID:30938910 | disease progression, IEP PMID:20625373
- TERT (telomerase reverse transcriptase): disease progression, IEP PMID:24634940
- CYP2A6 (cytochrome P450 family 2 subfamily A member 6): EXP from CTD PMID:8864187
- LOXL2 (lysyl oxidase like 2): EXP from CTD PMID:16023247
- PTX3 (pentraxin 3): severity, IEP PMID:26400151
- MBL2 (mannose binding lectin 2): susceptibility, IAGP PMID:19703233; IAGP PMID:20570631
- IL6 (interleukin 6): IAGP PMID:28340949
- CCL5 (C-C motif chemokine ligand 5): susceptibility, IAGP PMID:27304910
- IFNAR1 (interferon alpha and beta receptor subunit 1): resistance, IAGP PMID:21756311
- CXCL8 (C-X-C motif chemokine ligand 8): IEP PMID:28163109
- KLRC1 (killer cell lectin like receptor C1): disease progression, IEP PMID:17553896
- LOX (lysyl oxidase): EXP from CTD PMID:16023247
- GRAP2 (GRB2 related adaptor protein 2): severity, IAGP PMID:15063762
- IFNL1 (interferon lambda 1): IAGP PMID:24269996
- STAT1 (signal transducer and activator of transcription 1): IEP PMID:26216956
- IFNL4 (interferon lambda 4 (gene/pseudogene)): disease progression, IAGP PMID:25864220 | severity, IAGP PMID:25883387 | treatment, IAGP PMID:24522196; IAGP PMID:26032235; IAGP PMID:29866411
- PTPRC (protein tyrosine phosphatase receptor type C): IAGP from ClinVar PMID:25741868
- IFNG (interferon gamma): EXP from CTD; IAGP from ClinVar; IAGP from OMIM; 1 more
- IL18 (interleukin 18): IEP PMID:27927859 | disease progression, IAGP PMID:18781864; IEP PMID:21984735 | susceptibility, IAGP PMID:26486291 | treatment, IAGP PMID:19455410
- SCARB1 (scavenger receptor class B member 1): EXP from CTD PMID:17517063
- HLA-DQA1 (major histocompatibility complex, class II, DQ alpha 1): IEP PMID:29248968 | disease progression, IAGP PMID:25970464
- FOXP3 (forkhead box P3): IEP PMID:17414718
- SAMHD1 (SAM and HD domain containing deoxynucleoside triphosphate triphosphohydrolase 1): IAGP PMID:24317272
- HFE (homeostatic iron regulator): EXP from CTD PMID:15865084
- HLA-DRB1 (major histocompatibility complex, class II, DR beta 1): susceptibility, IAGP PMID:21535077
- APOA1 (apolipoprotein A1): severity, IEP PMID:19818291
- KLRK1 (killer cell lectin like receptor K1): IEP PMID:26518141; IEP PMID:27091211 | disease progression, IEP PMID:27091211
- TLR9 (toll like receptor 9): IEP PMID:27184185 | susceptibility, IAGP PMID:28062211
- IRF5 (interferon regulatory factor 5): IEP PMID:27942586 | treatment, IEP PMID:28259968
- NFKBIA (NFKB inhibitor alpha): susceptibility, IAGP PMID:30056167
- MYC (MYC proto-oncogene, bHLH transcription factor): IEP PMID:23108410
- IL12A (interleukin 12A): disease progression, IEP PMID:30243010 | susceptibility, IAGP PMID:27819525
- MIR146A (microRNA 146a): exacerbates, IEP PMID:28587864
- F2 (coagulation factor II, thrombin): treatment, IEP PMID:28129465
- KRT8 (keratin 8): IAGP from ClinVar; IAGP from ClinVar PMID:28492532
- MPL (MPL proto-oncogene, thrombopoietin receptor): IEP PMID:23157389
- NCR3 (natural cytotoxicity triggering receptor 3): disease progression, IEP PMID:17553896
- CD274 (CD274 molecule): IEP PMID:20513078
- OPRM1 (opioid receptor mu 1): EXP from CTD PMID:12937158
- KIR3DL1 (killer cell immunoglobulin like receptor, three Ig domains and long cytoplasmic tail 1): susceptibility, IAGP PMID:28225833
- LPL (lipoprotein lipase): EXP from CTD PMID:17517063
- CYP3A4 (cytochrome P450 family 3 subfamily A member 4): EXP from CTD PMID:8864187
- MIR181C (microRNA 181c): IEP PMID:24789793

Shown not to apply (3):
- CCR5 : no association, IAGP PMID:14673528
- IL10 : no association, IAGP PMID:28340949
- IL6 : no association, IAGP PMID:28340949

Further genes annotated to more specific terms (67):
- ADIPOQ (adiponectin, C1Q and collagen domain containing)
- ANG (angiogenin)
- ISG15 (ISG15 ubiquitin like modifier)
- MX1 (MX dynamin like GTPase 1)
- SLC11A1 (solute carrier family 11 member 1)
- TNF (tumor necrosis factor)
- GPT (glutamic--pyruvic transaminase)
- VDR (vitamin D receptor)
- NFKB1 (nuclear factor kappa B subunit 1)
- CD163 (CD163 molecule)
- CCL2 (C-C motif chemokine ligand 2)
- IL17D (interleukin 17D)
- XRCC1 (X-ray repair cross complementing 1)
- ACE (angiotensin I converting enzyme)
- PRF1 (perforin 1)
- SLC6A4 (solute carrier family 6 member 4)
- IDO1 (indoleamine 2,3-dioxygenase 1)
- SPP1 (secreted phosphoprotein 1)
- MIR223 (microRNA 223)
- CLEC4M (C-type lectin domain family 4 member M)
- SMAD4 (SMAD family member 4)
- PPARA (peroxisome proliferator activated receptor alpha)
- MIR107 (microRNA 107)
- CCND2 (cyclin D2)
- GPT2 (glutamic--pyruvic transaminase 2)
- CTLA4 (cytotoxic T-lymphocyte associated protein 4)
- IL21 (interleukin 21)
- USP18 (ubiquitin specific peptidase 18)
- CYP27B1 (cytochrome P450 family 27 subfamily B member 1)
- KRT18 (keratin 18)
- TNFRSF1A (TNF receptor superfamily member 1A)
- CLDN1 (claudin 1)
- GGT1 (gamma-glutamyltransferase 1)
- STAT3 (signal transducer and activator of transcription 3)
- MIR155 (microRNA 155)
- APOE (apolipoprotein E)
- ABCB1 (ATP binding cassette subfamily B member 1)
- LGALS3 (galectin 3)
- GSTM1 (glutathione S-transferase mu 1)
- ABCA1 (ATP binding cassette subfamily A member 1)
- GSTT1 (glutathione S-transferase theta 1)
- KIR2DL2 (killer cell immunoglobulin like receptor, two Ig domains and long cytoplasmic tail 2)
- CYP2D6 (cytochrome P450 family 2 subfamily D member 6 (gene/pseudogene))
- PLAU (plasminogen activator, urokinase)
- IL12B (interleukin 12B)
- IL32 (interleukin 32)
- HLA-DPA1 (major histocompatibility complex, class II, DP alpha 1)
- HLA-DPB1 (major histocompatibility complex, class II, DP beta 1)
- ZC3H12A (zinc finger CCCH-type containing 12A)
- CCND1 (cyclin D1)
- CPT1A (carnitine palmitoyltransferase 1A)
- CCL4L2 (C-C motif chemokine ligand 4 like 2)
- LEP (leptin)
- LEPR (leptin receptor)
- TLR4 (toll like receptor 4)
- AICDA (activation induced cytidine deaminase)
- IL27 (interleukin 27)
- PRDX5 (peroxiredoxin 5)
- ABCB11 (ATP binding cassette subfamily B member 11)
- ITGB6 (integrin subunit beta 6)
- CD226 (CD226 molecule)
- IGF2 (insulin like growth factor 2)
- ADAR (adenosine deaminase RNA specific)
- MIR122 (microRNA 122)
- HP (haptoglobin)
- AURKA (aurora kinase A)
- CRP (C-reactive protein)
